AC004158.3
Homo sapiens, miEAA, NPInter mature

microRNAs (3):
- hsa-miR-149-3p
- hsa-miR-485-3p
- hsa-miR-6884-5p
